Mesothelial cell, Fetal liver
Mus musculus, CellMarker 2.0

Cell Ontology: CL:0000077
Papers: Comparative analysis of cell lineage differentiation during hepatogenesis in humans and mice at the single-cell transcriptome level. Cell research 2020 (PMID 32690901)
Tissue: Fetal liver
Condition: normal

Marker genes (1):
- Pdpn (podoplanin): experiment (PMID 32690901)
